Organism: Homo sapiens
Source: DisGeNET, all sources
Class: Laboratory Procedure

Score 0.1 to 0.3 (14):
- CTNNA2 (catenin alpha 2)
- TBX1 (T-box transcription factor 1)
- VEGFA (vascular endothelial growth factor A)
- YWHAZ (tyrosine 3-monooxygenase/tryptophan 5-monooxygenase activation protein zeta)
- IPO7 (importin 7)
- PLCL2 (phospholipase C like 2)
- ALG5 (ALG5 dolichyl-phosphate beta-glucosyltransferase)
- SUPT20H (SPT20 homolog, SAGA complex component)
- SORCS2 (sortilin related VPS10 domain containing receptor 2)
- SHROOM3 (shroom family member 3)
- CDYL2 (chromodomain Y like 2)
- MACROD2 (mono-ADP ribosylhydrolase 2)
- JMJD1C (jumonji domain containing 1C)
- LINC01428 (long independently transcribed non-coding RNA 1428)

Disease: Interleukin 10 Measurement
UMLS: C2697758
